# Noonan syndrome 13

Organism: Rattus norvegicus
Source: Alliance of Genome Resources disease annotations
Evidence codes: IEA electronic annotation

A Noonan syndrome characterized by developmental delay, variably impaired intellectual development, reduced postnatal growth, and craniofacial anomalies that has material basis in heterozygous mutation in the MAPK1 gene on chromosome 22q11.22, where the mutation enhances phosphorylation of the kinase.

Associated genes (1):
- Mapk1 (mitogen activated protein kinase 1): implicated via orthology, IEA based on MAPK1 (Hsa)

Identifier: DOID:0112161
Synonyms: MAPK1-RELATED CONDITION; NS13
Parent terms: is a autosomal dominant disease; is a Noonan syndrome
